anion
Homo sapiens, Harmonizome dataset GeneRIF Biological Term Annotations

Set type: biological term
Association: gene-biological term associations from literature-supported statements describing functions of genes
Measurement: association by literature curation

Genes (97):
- SLCO5A1 (solute carrier organic anion transporter family member 5A1)
- YWHAB (tyrosine 3-monooxygenase/tryptophan 5-monooxygenase activation protein beta)
- CDKN2A (cyclin dependent kinase inhibitor 2A)
- CLCN3 (Cl-/H+ antiporter 3)
- CLCN4 (Cl-/H+ antiporter 4)
- ABCB1 (ATP binding cassette subfamily B member 1)
- PRKCB (protein kinase C beta)
- SLC13A3 (solute carrier family 13 member 3)
- SLC1A1 (solute carrier family 1 member 1)
- ANO1 (anoctamin 1)
- BAX (BCL2 associated X, apoptosis regulator)
- NPHS1 (NPHS1 adhesion molecule, nephrin)
- SERPINA12 (serpin family A member 12)
- SLC75A1 (solute carrier family 75 member 1)
- SLCO1B3 (solute carrier organic anion transporter family member 1B3)
- SLC17A4 (solute carrier family 17 member 4)
- TP53 (tumor protein p53)
- HBA2 (hemoglobin subunit alpha 2)
- VDAC1 (voltage dependent anion channel 1)
- SLCO1B1 (solute carrier organic anion transporter family member 1B1)
- KCNK3 (potassium two pore domain channel subfamily K member 3)
- SLC4A1AP (solute carrier family 4 member 1 adaptor protein)
- KCNH2 (potassium voltage-gated channel subfamily H member 2)
- SLC22A11 (solute carrier family 22 member 11)
- PANX1 (pannexin 1)
- PON2 (paraoxonase 2)
- NOS3 (nitric oxide synthase 3)
- CASP3 (caspase 3)
- TF (transferrin)
- SLC22A7 (solute carrier family 22 member 7)
- CFTR (CF transmembrane conductance regulator)
- BEST1 (bestrophin 1)
- LTC4S (leukotriene C4 synthase)
- CACNA1C (calcium voltage-gated channel subunit alpha1 C)
- S100A1 (S100 calcium binding protein A1)
- ABCC1 (ATP binding cassette subfamily C member 1 (ABCC1 blood group))
- VWF (von Willebrand factor)
- PRKCA (protein kinase C alpha)
- SLC26A2 (solute carrier family 26 member 2)
- UCP2 (uncoupling protein 2)
- PTGER4 (prostaglandin E receptor 4)
- S100A11 (S100 calcium binding protein A11)
- SLC26A6 (solute carrier family 26 member 6)
- IL1RN (interleukin 1 receptor antagonist)
- SLC1A6 (solute carrier family 1 member 6)
- SLC1A2 (solute carrier family 1 member 2)
- SLC9A1 (solute carrier family 9 member A1)
- ABCC4 (ATP binding cassette subfamily C member 4 (PEL blood group))
- ITGAM (integrin subunit alpha M)
- HEPACAM (hepatic and glial cell adhesion molecule)
- GYPA (glycophorin A (MNS blood group))
- SLCO4C1 (solute carrier organic anion transporter family member 4C1)
- SLC26A9 (solute carrier family 26 member 9)
- F2 (coagulation factor II, thrombin)
- MVP (major vault protein)
- SLC22A8 (solute carrier family 22 member 8)
- TRPM8 (transient receptor potential cation channel subfamily M member 8)
- MAPK1 (mitogen-activated protein kinase 1)
- VDAC2 (voltage dependent anion channel 2)
- SLC4A2 (solute carrier family 4 member 2)
- ESR1 (estrogen receptor 1)
- CA2 (carbonic anhydrase 2)
- SLC17A1 (solute carrier family 17 member 1)
- TRPM2 (transient receptor potential cation channel subfamily M member 2)
- NOX1 (NADPH oxidase 1)
- SLC1A3 (solute carrier family 1 member 3)
- BCL2L11 (BCL2 like 11)
- ABCC10 (ATP binding cassette subfamily C member 10)
- HNF1A (HNF1 homeobox A)
- HSPA5 (heat shock protein family A (Hsp70) member 5)
- GLO1 (glyoxalase I)
- SLC26A4 (solute carrier family 26 member 4)
- HNF1B (HNF1 homeobox B)
- MPO (myeloperoxidase)
- TAFAZZIN (tafazzin, phospholipid-lysophospholipid transacylase)
- NCF1C (neutrophil cytosolic factor 1C (pseudogene))
- MAPK3 (mitogen-activated protein kinase 3)
- LRRC8A (leucine rich repeat containing 8 VRAC subunit A)
- STAR (steroidogenic acute regulatory protein)
- GSTA1 (glutathione S-transferase alpha 1)
- PON1 (paraoxonase 1)
- MAPK14 (mitogen-activated protein kinase 14)
- SLC22A9 (solute carrier family 22 member 9)
- SLC4A1 (solute carrier family 4 member 1 (Diego blood group))
- ANXA2 (annexin A2)
- NFKB1 (nuclear factor kappa B subunit 1)
- SLC22A6 (solute carrier family 22 member 6)
- PLG (plasminogen)
- SLC4A4 (solute carrier family 4 member 4)
- TNF (tumor necrosis factor)
- PLAUR (plasminogen activator, urokinase receptor)
- MLC1 (modulator of VRAC current 1)
- PLCZ1 (phospholipase C zeta 1)
- SLC22A12 (solute carrier family 22 member 12)
- SLC26A3 (solute carrier family 26 member 3)
- NCF2 (neutrophil cytosolic factor 2)
- BCL2 (BCL2 apoptosis regulator)
